Compounds and their targets, DGIdb
Organism: Homo sapiens

M372049: NPR3 (inhibitor; GuideToPharmacology)
SJ000247817: NPSR1 (DTC)
TCMDC-125610: NPSR1 (DTC)
2-(3,4-DICHLOROBENZYLIDENE)HYDRAZINECARBOXIMIDAMIDE: NPSR1 (DTC)
GNF-PF-1500: NPSR1 (DTC); AR (DTC)
CHLORMADINONE ACETATE: NPSR1 (DTC); AR (DTC); PGR (modulator; ChEMBL)
TCMDC-125480: NPSR1 (DTC); POLB (DTC)
MORONIC ACID: NPSR1 (DTC); PTPN1 (DTC)
Imidazo pyridine derivative 4: NPSR1 (TTD)
Oxazolo[3,4-a]pyrazine derivative 2: NPSR1 (TTD)
Oxazolo[3,4-a]pyrazine derivative 3: NPSR1 (TTD)
Oxazolo[3,4-a]pyrazine derivative 4: NPSR1 (TTD)
PMID27788040-Compound-6a: NPSR1 (TTD)
4,5,6,7-tetrahydrofuro[3,4-c]pyridine-1(3H)-one derivative 1: NPSR1 (TTD)
Imidazo pyridine derivative 6: NPSR1 (TTD)
Oxazolo[3,4-a]pyrazine derivative 1: NPSR1 (TTD)
Oxazolo[3,4-a]pyrazine derivative 5: NPSR1 (TTD)
PMID27788040-Compound-5: NPSR1 (TTD)
4,5,6,7-tetrahydrofuro[3,4-c]pyridine-1(3H)-one derivative 2: NPSR1 (TTD)
4,5,6,7-tetrahydrofuro[3,4-c]pyridine-1(3H)-one derivative 3: NPSR1 (TTD)
Indandione derivative 1: NPSR1 (TTD)
Indandione derivative 2: NPSR1 (TTD)
Indandione derivative 3: NPSR1 (TTD)
Oxazolo[3,4-a]pyrazine derivative 6: NPSR1 (TTD)
PMID27788040-Compound-5a: NPSR1 (TTD)
PMID27788040-Compound-5b: NPSR1 (TTD)
PMID27788040-Compound-6: NPSR1 (TTD)
PMID27788040-Compound-6c: NPSR1 (TTD)
4,5,6,7-tetrahydrofuro[3,4-c]pyridine-1(3H)-one derivative 4: NPSR1 (TTD)
Imidazo pyridine derivative 5: NPSR1 (TTD)
Indanone and indandione derivative 1: NPSR1 (TTD)
Oxazolo[3,4-a]pyrazine derivative 7: NPSR1 (TTD)
PMID27788040-Compound-5c: NPSR1 (TTD)
PMID27788040-Compound-6b: NPSR1 (TTD)
NEUROPEPTIDE S: NPSR1 (agonist; GuideToPharmacology)
[CY5-LYS19]NPS: NPSR1 (agonist; GuideToPharmacology)
NPS(1-4)NH2: NPSR1 (agonist; GuideToPharmacology)
[125I]TYR10NPS (HUMAN): NPSR1 (agonist; GuideToPharmacology)
PI1: NPSR1 (inhibitor; GuideToPharmacology)
QA1: NPSR1 (inhibitor; GuideToPharmacology)
